Organism: Xenopus tropicalis
Source: Gene Ontology annotations
Aspect: biological process
Evidence codes: IBA biological aspect of ancestor

Genes annotated directly (2):
- thra: involved in, IBA
- thrb: involved in, IBA

GO term: thyroid hormone receptor signaling pathway
A nuclear receptor-mediated signaling pathway initiated by a thyroid hormone  binding to an intracellular receptor of the nuclear receptor protein family, and ending with regulation of a downstream cellular process, e.g. transcription.
Identifier: GO:0002154
Synonyms: thyroid hormone mediated signalling pathway
Parent terms: is a hormone-mediated signaling pathway; is a nuclear receptor-mediated signaling pathway
